protein serine/threonine/tyrosine kinase activity
Macaca mulatta, Gene Ontology annotations

Catalysis of the reactions: ATP + a protein serine = ADP + protein serine phosphate; ATP + a protein threonine = ADP + protein threonine phosphate; and ATP + a protein tyrosine = ADP + protein tyrosine phosphate.

Identifier: GO:0004712
Synonyms: dual-specificity kinase activity; dual-specificity protein kinase
Parent terms: is a protein kinase activity
Child terms with annotated genes: MAP kinase kinase activity (11)
Aspect: molecular function
Evidence codes: IBA biological aspect of ancestor; IEA electronic annotation

Genes annotated directly (1):
- TTK (TTK protein kinase): enables, IEA; IBA

Genes annotated directly: enables, IEA (23):
AKT1, AURKA, AURKB, AURKC, CLK2, CLK3, DSTYK, DYRK1A, DYRK1B, DYRK2, DYRK3, DYRK4, MAPK9, PRKAA2, PRKACA, PRKCG, RPS6KA1, RPS6KA2, RPS6KB1, SGK1, TESK1, TESK2, TNK2

Further genes annotated to more specific terms (11):
- MAP2K2 (mitogen-activated protein kinase kinase 2)
- MAP2K3 (mitogen-activated protein kinase kinase 3)
- BRAF (B-Raf proto-oncogene, serine/threonine kinase)
- MAP2K1 (mitogen-activated protein kinase kinase 1)
- MAP2K4 (mitogen-activated protein kinase kinase 4)
- MAP2K7 (mitogen-activated protein kinase kinase 7)
- MAP2K6 (mitogen-activated protein kinase kinase 6)
- EVI5L (ecotropic viral integration site 5 like)
- PAK3 (p21 (RAC1) activated kinase 3)
- MAP3K7 (mitogen-activated protein kinase kinase kinase 7)
- MAP2K5 (mitogen-activated protein kinase kinase 5)
